Norovirus Hu/GII-4/CGMH03/2006/TW full_polyprotein 1..1699
Homo sapiens, Enrichr library Virus-Host PPI P-HIPSTer 2020

Set type: human proteins that interact, or are predicted to interact, with a virus or viral protein
Resource: http://phipster.org/

Genes (55):
ABL1, APP, ATM, BAG3, BRCA1, CALR, CBX5, CD8A, CDK2, CSNK2A1, CTNNB1, CUL1, CUL3, DIAPH1, EP300, ESR1, EVL, EZR, F10, F2, FASLG, FN1, GRB2, GSK3B, HSP90AA1,
HSP90AB1, LILRB1, MSN, NPM1, PFAS, PKM, PLEC, SFN, SQSTM1, SRC, SRPK2, STAT1, STAT3, SUMO2, TAP2, TERF1, TERF2, TP53, TRAF2, TRIB3, TUBB, VARS1, VCAM1, VCP, YWHAB,
YWHAE, YWHAG, YWHAH, YWHAQ, YWHAZ
